Factor: maf-S
Species: Drosophila melanogaster
Database: GTRD 18.06
Method: at least one ChIP-seq meta-cluster of the factor in the promoter, -1000 to +100 bp from the transcription start site

Bound genes (875):
14-3-3zeta 140up AANATL7 Ac78C Acsf2 Act5C Adck1 ADD1 Adk2 Aef1 AGO1 alc Alg3 alien alphaCOP amon AMPdeam Apoltp apt Aptx aralar1 Arp3 Art3 aru Asator
ASPP asRNA:CR43257 asRNA:CR43481 asRNA:CR43964 asRNA:CR44512 asRNA:CR44892 asRNA:CR45281 asRNA:CR45908 asRNA:CR45928 asRNA:CR45999 asRNA:CR46005 Atat Atf3 Atg17 Atpalpha ave B52 ball Bap60 barc bark BBIP1 BCAS2 Bdp1 betaggt-I
Bgb bgcn bigmax blw Boot bowl brat Brca2 Brf brwl Btk Bub3 Bug22 bves cact CAH3 Cap-D2 CBP CCHa1-R CCT8 Ccz1 Cdk4 Cds ced-6 CenG1A
CG10068 CG10165 CG10214 CG10237 CG10286 CG10338 CG10375 CG10383 CG10413 CG10479 CG10527 CG10555 CG10602 CG10628 CG10802 CG10804 CG10898 CG10947 CG1105 CG11050 CG11151 CG11247 CG11267 CG11309 CG11357
CG1142 CG11779 CG11857 CG11964 CG12096 CG12194 CG12299 CG12316 CG12643 CG1275 CG12929 CG12935 CG13016 CG13018 CG13097 CG13390 CG13501 CG1354 CG13585 CG13631 CG13806 CG13887 CG13896 CG13901 CG13919
CG13921 CG14100 CG14352 CG14434 CG14610 CG14762 CG14882 CG14965 CG14968 CG15111 CG15118 CG15120 CG15237 CG15387 CG15747 CG15784 CG1602 CG1607 CG1635 CG17271 CG17294 CG17646 CG17726 CG1774 CG17778
CG17834 CG1785 CG17896 CG1792 CG17977 CG17982 CG1812 CG18128 CG1827 CG18428 CG18549 CG18622 CG18661 CG1888 CG1907 CG1943 CG1965 CG1998 CG2003 CG2004 CG2211 CG2258 CG2608 CG2656 CG2698
CG2816 CG2993 CG3009 CG30122 CG3032 CG30349 CG30411 CG3085 CG3104 CG31145 CG31174 CG31279 CG31431 CG3165 CG31789 CG31808 CG31855 CG31886 CG32075 CG32115 CG32176 CG32243 CG3253 CG32590 CG32982
CG33116 CG33155 CG33169 CG33170 CG3358 CG33695 CG33792 CG34056 CG3407 CG34126 CG34140 CG34213 CG3437 CG3552 CG3587 CG3588 CG3625 CG3698 CG3776 CG3792 CG3857 CG3902 CG3919 CG4049 CG42260
CG42268 CG42353 CG42379 CG42380 CG42381 CG42671 CG42699 CG42724 CG4294 CG4297 CG43293 CG43295 CG4338 CG43658 CG43736 CG44286 CG4440 CG4496 CG4497 CG45101 CG4586 CG4593 CG4612 CG4743 CG4820
CG4829 CG4860 CG4887 CG4927 CG5087 CG5098 CG5131 CG5254 CG5335 CG5535 CG5554 CG5611 CG5757 CG5953 CG5973 CG6204 CG6565 CG6785 CG6928 CG6966 CG7006 CG7029 CG7071 CG7099 CG7130
CG7183 CG7379 CG7453 CG7556 CG7601 CG7632 CG7639 CG7656 CG7668 CG7694 CG7737 CG7841 CG7943 CG7950 CG7988 CG8034 CG8036 CG8079 CG8135 CG8188 CG8249 CG8306 CG8320 CG8353 CG8360
CG8372 CG8389 CG8419 CG8490 CG8788 CG8841 CG8892 CG8908 CG9004 CG9147 CG9356 CG9399 CG9471 CG9641 CG9662 CG9727 CG9849 CG9921 CG9922 CG9992 Charon chb Chchd2 CheA56a CHES-1-like
chif CHMP2B chn Chro CIA30 Ciao1 CkIalpha cm CNBP CngA cold conv Coq4 corolla COX5A Cp190 CR15345 CR42875 crp Csl4 cu Cyp6u1 D19B Dap160 Daxx
deltaCOP Dh31-R Dic1 dl dmt dnc Doa Dp Dp1 Dph4 Dpit47 Dpp10 Drp1 dsd Dsp1 DUBAI dup Dus2 Dus3 Dys E23 ecd eEF1alpha1 eEF1gamma eEF2
eIF1 eIF2A eIF2Bbeta eIF3c eIF4EHP eIF6 elav elgi elm EloA Elp5 Elp6 EMC6 Ent2 Eogt Ercc1 Fancm FBgn0026370 FBgn0028336 FBgn0036999 FBgn0037010 FBgn0037636 FBgn0086031 FBgn0259234 FBgn0259700
FBgn0259704 FBgn0259705 FBgn0260441 FBgn0265180 FBgn0265191 Fbw5 Fbxl4 Fer1HCH Fer2LCH Fhos Fib Fkbp14 fkh fliI Flo2 fok for fray frc fs(1)h fsd Fsn Fur1 fws Gapdh2
garz GatA Gbs-70E Gcn5 GCS2beta gish GlcAT-S glo Glo1 Gmd Gmppa goe Gpat4 Gprk2 gro grsm Grx5 Gs2 GstE13 heca Hem heph Herp Hex-A Hexo2
His2Av Hmbs HmgZ Hmt4-20 Hmu Hpf1 hpo HPS1 Hr96 Hrb87F Hrd3 Hs2st Hsc70-3 Hsp26 Hsp27 Hsp83 htk Ide Idh3g IleRS imd Ing5 Ino80 InR IntS6
IntS9 Inx7 Ip259 Ip6k Ipk2 Ir60e Ire1 ITP jar jigr1 JMJD6 Jwa Kah Kank Karybeta3 Kmn2 l(1)G0320 l(2)gd1 l(3)L1231 l(3)psg2 lace Lamtor3 larp lig Liprin-beta
Lk6 Lmpt lncRNA:CR31044 lncRNA:CR31840 lncRNA:CR32660 lncRNA:CR33218 lncRNA:CR42794 lncRNA:CR43126 lncRNA:CR43130 lncRNA:CR43399 lncRNA:CR43963 lncRNA:CR44149 lncRNA:CR44222 lncRNA:CR44339 lncRNA:CR44619 lncRNA:CR44810 lncRNA:CR44867 lncRNA:CR44895 lncRNA:CR44966 lncRNA:CR45168 lncRNA:CR45291 lncRNA:CR45321 lncRNA:CR45588 lncRNA:CR45643 lncRNA:CR45650
lncRNA:CR45668 lncRNA:CR45693 lncRNA:CR45888 loco Lon Lpin Mad magu Mal-A5 MAPk-Ak2 Mapmodulin mars mbc Mec2 MED15 MED27 MED30 MED6 melt Mer MESR4 Mettl2 MFS10 MFS18 MICAL-like
mir-4981 Mkk4 Mkp mlt Mnat9 Moe Mon1 moody Mppe mrj Mrm2 mRpL23 mRpL24 mRpL4 mRpL41 mRpL53 mRpS10 mRpS2 mRpS23 mrt msk msn Msp300 Mst36Fa Mtch
Mtl mts mtSSB Mur2B muskelin Muted Mybbp1A MYPT-75D mys Naa80 Nacalpha nAChRalpha7 nanos NC2alpha Nct ND-24 ND-ASHI ND-MWFE nebu Nelf-E NimC4 ninaG NK7.1 nord Nrx-1
Ns2 Nuak Nubp2 numb Nup160 Nup37 Nup58 Nup98-96 nxf4 Oatp30B Obp99b or org-1 OtopLa out P58IPK P5CDh1 P5cr Pal1 PAN3 papi PAPLA1 par-6 Pde6 Pdrg1
pds5 Pdss2 Pex11ab Pex13 Pgm1 ph-p PHDP phr6-4 Phs Phyhd1 PI31 Pi3K21B pico PIG-F PIG-G PIG-M PIG-U pkaap PKD plu PNPase polo Polr2B Polr2F Polr2H
Pop2 POSH prage pths Ptpa Ptpmeg2 PTPMT1 px r2d2 Rab3GAP1 RabGGTa Rack1 Rad60 RanGAP RapGAP1 RasGAP1 Rbfox1 Rbsn-5 rdgC Rdh1 rdog rdx Reg-5 Regnase-1 Reph
Reps REPTOR Rev1 Rgl RhoBTB RhoGAP19D RhoGAP71E Ripalpha RluA-1 Rme-8 Rnp4F RpL11 RpL13A RpL14 RpL17 RpL18A RpL19 RpL22 RpL23A RpL24 RpL26 RpL27 RpL27A RpL28 RpL30
RpL31 RpL32 RpL36 RpL37-1 RpL4 RpL7 RpL8 RpLP0 RpLP0-like Rpn6 Rpp14a RpS14b RpS15 RpS15Aa RpS16 RpS18 RpS20 RpS21 RpS25 RpS27 RpS27A RpS28b RpS3A RpS4 RpS5a
Rsbp15 Rtel1 Rtnl1 rumi Sarm sau scaRNA:MeU1b-A234 scaRNA:MeU5-C46 sdk sds22 sea Sec61alpha Seipin Sesn Set2 Setd3 sgg sgll Shc shot sick simj Sk2 skd SkpA
SLC5A11 sle SLIRP2 sloth1 sloth2 sls slv SMC2 SMC6 smg Smg5 Smyd3 Snap29 snoRNA:229 snoRNA:Me18S-A469 snoRNA:Me18S-C1831 snoRNA:Me28S-A2113 snoRNA:Me28S-A774a snoRNA:Me28S-A774b snoRNA:Me28S-A982a snoRNA:Me28S-G2173 snoRNA:Me28S-G3255a snoRNA:Me28S-U2134a snoRNA:Me28S-U2134b snoRNA:Or-aca5
snoRNA:Or-CD11a snoRNA:Or-CD11b snoRNA:Or-CD11c snoRNA:Psi18S-1295 snoRNA:Psi28S-1175a snoRNA:Psi28S-1232 snoRNA:Psi28S-2444 snoRNA:Psi28S-2562 snoRNA:Psi28S-2949 snoRNA:Psi28S-3327a snoRNA:U49:66Da snoRNA:U49:66Db Sodh2 Sox14 sp3 Spc25 Spec2 spi spn-A spri Sptr Sptz Sry-delta Ssl1 SsRbeta
sti Stt3A stwl sut1 SuUR Svil svr swa Syx4 t-cup Taf4 tamo tank Tapdelta Tcs5 TfIIA-S TfIIB Tina-1 Tmem18 Tob Toll-7 Top1 tou TppII tral
TRAM trbd Treh Trmt6 tRNA:Gln-TTG-2-1 tRNA:His-GTG-1-2 tRNA:His-GTG-1-3 tRNA:Met-CAT-1-2 tRNA:Thr-AGT-1-4 tRNA:Trp-CCA-2-2 tRNA:Tyr-GTA-1-7 tRNA:Tyr-GTA-1-8 Trp1 Try29F Tsp3A Tsp42Eg Tsp42El Ttc1 tty tun Tusp tutl tzn Uba2 Ubc6
Ubr3 Ufc1 Ufsp1 Ugalt Uhg4 unc-5 Usp12-46 ver Vha100-2 Vha13 Vha16-5 Vps33B Vps36 WASp Wdr62 wkd X11L Xe7 yki yps Z600 zf30C Zfrp8 Zif Zn72D
